RNA polymerase II core complex assembly
Bos taurus, Gene Ontology annotations

The aggregation, arrangement and bonding together of a set of components to form the eukaryotic RNA polymerase II core complex.

Identifier: GO:1990114
Synonyms: DNA-directed RNA polymerase II, core complex assembly
Parent terms: is a protein-containing complex assembly
Aspect: biological process
Evidence codes: IBA biological aspect of ancestor; ISS sequence or structural similarity

Genes annotated directly (2):
- GTF2B (general transcription factor IIB): involved in, IBA; ISS
- PFDN5 (prefoldin subunit 5): involved in, IBA
